# oxidoreductase activity, acting on the CH-OH group of donors, NAD or NADP as acceptor

Organism: Rattus norvegicus
Source: Gene Ontology annotations
Aspect: molecular function
Evidence codes: IBA biological aspect of ancestor; IEA electronic annotation; ISO sequence orthology; ISS sequence or structural similarity

Catalysis of an oxidation-reduction (redox) reaction in which a CH-OH group acts as a hydrogen or electron donor and reduces NAD+ or NADP.

Genes annotated directly (3):
- Ctbp1 (C-terminal binding protein 1): enables, IEA; ISS; ISO
- Cbr4 (carbonyl reductase 4): enables, IBA; IEA
- Prxl2b (peroxiredoxin like 2B): enables, ISS; ISO; ISS PMID:18006499

Genes annotated directly: enables, IBA (5):
- Hsd17b13 (hydroxysteroid (17-beta) dehydrogenase 13)
- Hsd17b11 (hydroxysteroid (17-beta) dehydrogenase 11)
- Rdh10 (retinol dehydrogenase 10)
- Dhrs7c (dehydrogenase/reductase 7C)
- Sdr16c6 (short chain dehydrogenase/reductase family 16C, member 6)

Genes annotated directly: enables, IEA (42):
4933405O20Rikl, Adh5, Cbr1l3, Cbr2, Cbr2l1, Cbr3, Cryl1, Ctbp2, Dhrs11, Ehhadh, ENSRNOG00000068011, ENSRNOG00000068651, Gpd1, Gpd1l, Gpd1l2, Gpd1l3, Grhpr, Hadh, Hadha, Hmgcr, Hsd17b4, Idh1, Idh2, Idh3a, Idh3b,
Idh3g, Ldha, Ldhal1, Ldhal6b, Ldhb, Ldhc, Mdh1, Mdh1b, Mdh2, Me1, Me2, Me3, Phgdh, Sdr42e2, Sord, Uevld, Ugdh

Genes annotated directly: enables, ISO (4):
Akr1b10, Akr1b15, Akr1c3, Dhrs7

Genes annotated directly: enables, IEA; IBA (7):
- Hsd3b1 (hydroxy-delta-5-steroid dehydrogenase, 3 beta- and steroid delta-isomerase 1)
- Hsd3b2 (hydroxy-delta-5-steroid dehydrogenase, 3 beta- and steroid delta-isomerase 2)
- Hsd3b3 (hydroxy-delta-5-steroid dehydrogenase, 3 beta- and steroid delta-isomerase 3)
- Hsd3b5 (hydroxy-delta-5-steroid dehydrogenase, 3 beta- and steroid delta-isomerase 5)
- Hsd3b7 (hydroxy-delta-5-steroid dehydrogenase, 3 beta- and steroid delta-isomerase 7)
- Nsdhl (NAD(P) dependent 3-beta-hydroxysteroid dehydrogenase NSDHL)
- Sdr42e1 (short chain dehydrogenase/reductase family 42E, member 1)

Genes annotated directly: enables, IEA; ISO (6):
Cbr1, Hpgd, Dhrs1, Dhrs2, Cbr1l2, Cbr1l1

Further genes annotated to more specific terms (71):
Adh1c, Adh4, Adh6, Adh6a, Adh7, Adhfe1, Akr1a1, Akr1b1, Akr1b7, Akr1c1, Akr1c12, Akr1c12l1, Akr1c13, Akr1c14, Akr1c19, Akr1c2, Akr1c8, Akr1d1, Akr1e2, Akr7a2, Akr7a3, Bdh1, Bdh2, Cyp4a1, Cyp4f1,
Dcxr, Dhdh, Dhrs2l1, Dhrs3, Dhrs4, Dhrs7b, Dhrs9, Dhrsx, Fasn, G6pd, Gfus, H6pd, Hibadh, Hsd11b1, Hsd11b2, Hsd17b1, Hsd17b10, Hsd17b12, Hsd17b14, Hsd17b2, Hsd17b3, Hsd17b6, Hsd17b7, Hsd17b8, Impdh1,
Impdh2, Kcnab1, Kcnab2, Kcnab3, Kdsr, Miox, Pgd, Ptgr1, Rdh11, Rdh12, Rdh13, Rdh14, Rdh16, Rdh5, Rdh7, Rdh8, Sdr16c5, Sdr9c7, Spr, Srd5a2, Tdh

Identifier: GO:0016616
Parent terms: is a oxidoreductase activity, acting on CH-OH group of donors
Child terms with annotated genes: acylglycerone-phosphate reductase (NADP+) activity (1); (R,R)-butanediol dehydrogenase activity (1); (3S)-3-hydroxyacyl-CoA dehydrogenase (NAD+) activity (5); 3-hydroxybutyrate dehydrogenase activity (2); IMP dehydrogenase activity (2); UDP-glucose 6-dehydrogenase activity (1); 3-oxoacyl-[acyl-carrier-protein] reductase (NADPH) activity (2); glucose-6-phosphate dehydrogenase activity (2); hydroxymethylglutaryl-CoA reductase (NADPH) activity (1); isocitrate dehydrogenase [NAD(P)+] activity (4); malate dehydrogenase (decarboxylating) (NAD+) activity (1); malate dehydrogenase (decarboxylating) (NADP+) activity (2); phosphogluconate dehydrogenase (decarboxylating) activity (1); phosphoglycerate dehydrogenase activity (1); sepiapterin reductase (NADP+) activity (1); 3-hydroxyisobutyrate dehydrogenase activity (1); L-threonine 3-dehydrogenase activity (1); 15-hydroxyprostaglandin dehydrogenase (NAD+) activity (1); 4-oxoproline reductase activity (1); hydroxypyruvate reductase [NAD(P)H] activity (1); acetoacetyl-CoA reductase activity (2); alcohol dehydrogenase [NAD(P)+] activity (63); L-malate dehydrogenase (NAD+) activity (2); steroid dehydrogenase activity, acting on the CH-OH group of donors, NAD or NADP as acceptor (39); prostaglandin H2 endoperoxidase reductase activity (4); prostaglandin D2 11-ketoreductase activity (2); 13-lipoxin reductase activity (1); D-xylulose reductase activity (1); L-malate dehydrogenase (NADP+) activity (1); 3-hydroxy-2-methylbutyryl-CoA dehydrogenase activity (1); cholest-5-ene-3-beta,7-alpha-diol 3-beta-dehydrogenase activity (1); prostaglandin F synthase activity (2); 15-hydroxyprostaglandin-D dehydrogenase (NADP+) activity (5); 15-hydroxyprostaglandin dehydrogenase (NADP+) activity (4); 15-hydroxyicosatetraenoate dehydrogenase activity (1); 3-dehydrosphinganine reductase activity (1); allyl-alcohol dehydrogenase activity (4); aryl-alcohol dehydrogenase (NADP+) activity (2); indanol dehydrogenase activity (2); D-threo-aldose 1-dehydrogenase activity (1); D-xylose 1-dehydrogenase (NADP+) activity (1); farnesol dehydrogenase activity (3); galactose 1-dehydrogenase (NADP+) activity (1); glucose 1-dehydrogenase [NAD(P)+] activity (2); L-glucuronate reductase activity (2); glucuronolactone reductase activity (1); glycerol-3-phosphate dehydrogenase [NAD(P)+] activity (2); glycerol dehydrogenase (NADP+) activity (2); L-xylulose reductase (NADPH) activity (2); L-gulonate 3-dehydrogenase activity (1); omega-hydroxydecanoate dehydrogenase activity (1); prostaglandin E2 9-reductase activity (4); ribitol 2-dehydrogenase (NAD+) activity (1); ribose 1-dehydrogenase (NADP+) activity (1); 1,5-anhydro-D-fructose reductase activity (1); GDP-L-fucose synthase activity (1); S-(hydroxymethyl)glutathione dehydrogenase [NAD(P)+] activity (2); S-nitrosoglutathione reductase (NADH) activity (2); 5(S)-hydroxyeicosatetraenoic acid dehydrogenase activity (1); L-2-hydroxycarboxylate dehydrogenase (NAD+) activity (8)
